Organism: Mus musculus
Source: miEAA, miRTarBase mature

microRNAs (22):
mmu-miR-1188-5p, mmu-miR-1195, mmu-miR-139-5p, mmu-miR-140-5p, mmu-miR-142a-5p, mmu-miR-24-3p, mmu-miR-3089-5p, mmu-miR-3097-3p, mmu-miR-3106-5p, mmu-miR-3110-5p, mmu-miR-340-5p, mmu-miR-3471, mmu-miR-3473d, mmu-miR-466g, mmu-miR-509-5p, mmu-miR-5110, mmu-miR-5125, mmu-miR-546, mmu-miR-674-5p, mmu-miR-713, mmu-miR-717, mmu-miR-876-3p

microRNA set: Tmem69
